Organism: Mus musculus
Source: Enrichr library Allen Brain Atlas
Set type: genes expressed above or below the brain average in a brain structure
Resource: http://www.brain-map.org/

Up-regulated or higher (301):
Adam28, Adam30, Adamts18, Adcyap1, Aff4, Aga, Prg3, Aldh18a1, Alpk3, Alppl2, Amacr, Anapc4, Ap4m1, Hap1, Arhgap27, Arhgap36, Arl10, Arl6, Arl5b, Arr3, Aspm, Atg10, Atoh1, Atp13a4, Avp,
Awat2, Baiap3, Blcap, Brd1, Bysl, C12ORF10, C15ORF26, C16ORF52, C17ORF58, C20ORF141, C2ORF47, C4ORF33, C5ORF42, Cadm1, Calb2, Calcr, Camp, Canx, Cartpt, Castor1, Cbln1, Ccdc39, Ccn4, Ccnj, Cct6b,
Cd320, Cd86, Cd99l2, Cdc7, Cdk5rap3, Cdkn2c, Cebpe, Chaf1a, Chrm5, Chtf18, Cinp, Cirbp, Cish, Cln3, Cnn2, Cnot10, Col25a1, Col2a1, Colec11, Ctxn2, Cyb5d1, Cybb, Cyp1a1, Cyp26a1, Daam1,
Dapk2, Dcxr, Ddx39b, Derl3, Dlk1, Dnajb4, Dnase2a, Donson, Drc10, Dync2h1, Ece2, Ecel1, Eef1b2, Eef2kmt, Efhd1, Efna5, Entpd1, Epm2aip1, Epo, Erg, Ern1, Erp29, Esr1, Exoc3l2, Exosc7,
Faim, FAM127C, Fbxo10, Fezf1, Fkbp6, Frmpd2, Fstl5, Fxyd6, G6pc1, Gabrg1, Gabrp, Gabrq, Gad2, Gal, Galns, Galnt1, Galr1, Gdpd2, Gemin5, Get1, Gnb3, Gnl3l, Gpc3, Gpr101, Gpr50,
Gpr62, Gps1, Gpx1, Gpx3, Gramd1a, Grb10, Gsta3, Gtf2h1, Gtf3c5, Ngb, Hal, Heatr1, Hdc, Hip1r, HIST1H2BI, Hnrnpd, Hook3, Hoxa10, Hs6st2, Hsd17b13, Ifit1bl2, Igf2bp1, Il27ra, Impg1, Insl5,
Ints9, Itgb6, Itih1, Itih3, Jmjd8, Kcnv2, KIAA0895, KIAA1024L, Kiss1r, Klhl15, Kprp, Lair1, Lgals12, Lin28b, LOC102288414, Lrrc45, Lsm2, Ltf, Magel2, Magohb, Map3k11, Map3k15, Mcm4, Meig1, Mesd,
Mknk1, Mlana, Mlc1, Mogat2, Mpo, Mtif2, Mttp, Muc13, N4bp2l1, Nat8, Ncr1, Ndn, Nenf, Nfkbid, Nipal4, Nipsnap3a, Nlrx1, Nnat, Nr5a1, Nrsn2, Nts, Nudcd2, Nupr1, Or4k5, Otp,
Oxt, P3h3, Pcdh17, Pcdh18, Pcdh8, Pcdhgc3, Pcsk1n, Peg10, Phf5a, Pik3ip1, Pkd1l1, Plscr1, Pmch, Pnma8b, Pnoc, Pnrc2, Podxl2, Prmt2, Prpsap1, Prpsap2, Rab27b, Rabif, Ralb, Rbm6, Rbmx2,
REG1B, Reg4, Rev3l, Rftn1, Rhbdd2, Ripk3, Ripply3, Rlbp1, Rnase13, Rpl3l, Rpl8, Rps15, Rps21, RSPH3, Rtl3, Rwdd2a, Rxfp3, Scara5, Sell, SERPINA1, Shmt1, Sigirr, Slc13a1, SLC22A24, Slc25a34,
Slc37a1, Slc5a11, Slc5a2, Slc67a1, Slc6a11, Smad9, Smpd2, Sod3, Spink5, Spint1, Ssbp4, Ssh1, Stard3nl, Sult1b1, Surf4, Tac2, Tbc1d10c, Tex22, Tex28, Tfap2e, Thsd1, Tlr9, Tlx2, Tmem161b, Tmem183a,
Tmem190, Tmem234, Tmem86a, Tmem89, Tmprss11d, Top3a, Trh, Tril, Trim66, Ttc24, Tubg2, Txndc5, Ube3a, Uck2, Ulk3, Usp1, Usp11, Vax1, Wbp1, Wdr6, Zbtb5, Zcchc12, Zdbf2, Zfp551, ZNF267,
Zscan10

Down-regulated or lower (300):
Acad11, Acox3, Adam11, Adcy1, Afap1, Agtpbp1, Ano7, Apobec2, Arhgap10, Arhgef37, Arl6ip4, Asap1, Atg12, Atp2c1, Atp5mg, Atp6v0a1, Atp6v1g1, Bag5, Barx1, Bdp1, Bicd2, Bnip1, Btbd2, C11ORF87, C18ORF32,
C1ORF116, C1ORF131, C1ORF27, C4ORF19, C4ORF50, C5ORF52, C6ORF47, C9ORF3, Cacng7, Ccdc126, Ccdc154, Ccdc43, Ccdc66, Ccdc85b, Ccdc88a, Ccdc91, Ccne1, Ccno, Cdc42bpb, Cdc42bpg, Cenatac, Cep43, Cerk, Cog6, Commd9,
Cpeb3, Crybb2, Cybrd1, Cytl1, Dexi, Dhrs4, Dixdc1, Dnaaf10, Dstyk, Dusp12, Ecm1, Egln3, Ehbp1, Ehd2, Ehd3, Eif2b3, Eml4, Eno1, Ephb4, Epn3, F7, Fbxl15, Fbxo34, Fbxo46, Fbxw7,
Fgf21, Foxi1, Fut7, Fxyd3, Gab2, Galr3, Glrx5, Glt1d1, Gnal, Gnb5, Gnptab, Gopc, Gpkow, Gpr12, Gpr151, Gramd1b, Gramd2a, Grb14, Gspt1, Gtf2h5, Gzmk, Hadha, Hexa, Hhatl, Hsd17b1,
Igf1r, Ikbkg, Ikzf2, Ints6l, Ipo11, Irag2, Kazald1, Kcnj11, Kcnj3, Kcnma1, Kcnn1, Khdc4, KIAA0586, KIAA0825, KIAA1522, Kif26b, Kif3c, Kpna2, Krt222, Krt77, Kyat3, L3mbtl4, Larp4, Larp6, Lgi2,
Lipe, Lman2, Lmf1, Lrguk, Lrig2, Lrp12, Lrrtm3, Lta, Ltb, Mafg, Bap1, Man2a1, Map1lc3a, Mapk13, Mark1, Mbd1, Mcts1, Mdfic, Med23, Med24, Mgat5, Mipol1, Mix23, Mllt6, Mlxip,
Mob4, Mrpl3, Mrps18a, Mrps2, Mthfd2l, Mtus1, Mylk3, Myo1e, Myog, Naaladl2, Napg, Ncapd3, Ncoa1, Ndc80, Nek1, Nfic, Nit1, Nlrp2, Notch1, Npnt, Nrk, Ntng2, Or51f2, Otop2, P2rx4,
Pacrg, Pacsin3, Paip1, Patj, Pcdhb16, Pcgf5, Pcyt1a, Pdcd10, Pde7a, Pfas, Pgs1, Pitrm1, Pofut4, Poldip2, Polg, Ppfia2, Ppm1b, Ppm1h, Ppp1r3d, Ppp3cc, Prdm2, Preb, Prrt3, Prss36, Psd4,
Ptcd3, Pthlh, Pygo2, Rab11fip5, Rab3ip, Rabgap1, Rad52, Ralgapa2, Rasgef1c, Reep4, Rgs7bp, Rhoh, Rhou, Rigi, Rims4, Rnf166, Rpa1, Rpia, Rps6ka3, Rusc2, Rwdd1, Sack1h, Sclt1, Scn8a, Scnn1b,
Scrn3, Sec23a, Selenoi, Septin5, Serf2, Sgpl1, Sh3pxd2a, Siah2, Skic8, Slc25a26, Slc25a37, SLC35E2B, Slc6a8, Smad1, Smc2, Smg6, Acat2, Socs2, Sstr3, Ssu72, Stbd1, Stc2, Stk39, Sun2, Supt7l,
Syt5, Taf1b, Tank, Tdrd9, Tesmin, Tfip11, Tg, Timm10, Tiprl, Tle6, Tmem232, Tmem69, Togaram1, Tomm22, Trak1, Trim23, Trim33, Trim37, Trp53inp2, Tspan12, Ttc23, Ttc39b, Ttc9, Ubap1, Ube2g1,
Ubxn8, Ufd1, Ugt1a6a, Usp48, Vav2, Vax2, Vma12, Vps18, Wasf3, Wdtc1, Wtap, Wwp1, Xpo4, Ypel4, Ythdf1, Zc3h4, Zfp212, Zfp382, Zfp62, Zfp770, Zkscan3, Zmat3, ZNF175, ZNF180, ZNF438

Set: intermediate stratum of TPaA
